Organism: Drosophila melanogaster
Source: Gene Ontology annotations
Aspect: biological process
Evidence codes: IBA biological aspect of ancestor; ISS sequence or structural similarity

Genes annotated directly (4):
- nmdyn-D6 (nmdyn-D6): involved in, ISS
- awd (abnormal wing discs): involved in, IBA
- nmdyn-D7 (nmdyn-D7): involved in, ISS
- Ak3 (Adenylate kinase 3): involved in, IBA

Further genes annotated to more specific terms (34):
Ack, ATPsynB, ATPsynbeta, ATPsynbetaL, ATPsynC, ATPsynCF6, ATPsynCF6L, ATPsynD, ATPsyndelta, ATPsynE, ATPsynepsilonL, ATPsynF, ATPsynG, ATPsyngamma, ATPsynGL, ATPsynO, blw, CG15458, CG15459, CG17300, Ctps, Datp, knon, l(2)k01209, mt:ATPase6,
mt:ATPase8, Neb-cGP, ras, SdhAL, SdhBL, SdhCL, SdhD, sun, Uck

GO term: nucleoside triphosphate biosynthetic process
The chemical reactions and pathways resulting in the formation of a nucleoside triphosphate, a compound consisting of a nucleobase linked to a deoxyribose or ribose sugar esterified with triphosphate on the sugar.
Identifier: GO:0009142
Synonyms: nucleoside triphosphate anabolism; nucleoside triphosphate biosynthesis; nucleoside triphosphate formation; nucleoside triphosphate synthesis
Parent terms: is a biosynthetic process; is a nucleoside triphosphate metabolic process
Child terms with annotated genes: GTP biosynthetic process (4); UTP biosynthetic process (3); CTP biosynthetic process (7); ATP biosynthetic process (29)
